Organism: Danio rerio
Source: Gene Ontology annotations
Aspect: molecular function
Evidence codes: IBA biological aspect of ancestor

Genes annotated directly (1):
- slc25a28 (solute carrier family 25 member 28): enables, IBA

GO term: ferrous iron transmembrane transporter activity
Enables the transfer of ferrous iron (Fe(II) or Fe2+) ions from one side of a membrane to the other.
Identifier: GO:0015093
Parent terms: is a iron ion transmembrane transporter activity
